phospholipid translocation
Saccharomyces cerevisiae S288C, Gene Ontology annotations

The movement of a phospholipid molecule from one leaflet of a membrane bilayer to the opposite leaflet.

Identifier: GO:0045332
Parent terms: is a phospholipid transport; is a lipid translocation
Child terms with annotated genes: plasma membrane phospholipid scrambling (5); aminophospholipid translocation (7)
Aspect: biological process
Evidence codes: IBA biological aspect of ancestor; IDA direct assay; IGI genetic interaction; IMP mutant phenotype; NAS non-traceable author statement

Genes annotated directly (15):
- DNF3 (aminophospholipid-translocating P4-type ATPase DNF3): involved in, IMP PMID:16452632; NAS PMID:28057802; IMP PMID:32661085; IBA
- YNR048W (putative aminophospholipid translocase regulatory protein): involved in, IGI with LEM3 PMID:12842877; NAS PMID:28057802; IBA
- CDC50 (aminophospholipid translocase regulatory protein CDC50): involved in, IGI with LEM3 PMID:15090616; NAS PMID:16452632; IBA
- IST2 (Ist2p): involved in, IBA
- NEO1 (aminophospholipid-translocating P4-type ATPase NEO1): involved in, IMP (occurs in plasma membrane) PMID:27235400; IDA PMID:34645814; IBA
- LEM3 (Lem3p): involved in, IMP PMID:12842877; NAS PMID:16452632; NAS PMID:16600184; IDA PMID:33320091; 1 more
- DNF1 (aminophospholipid-translocating P4-type ATPase DNF1): involved in, IGI with DNF2 PMID:12631737; NAS PMID:16600184; IGI with DNF2 PMID:17015438; IMP PMID:17015438; 3 more
- POR1 (porin POR1): involved in, IMP PMID:38065946
- RSB1 (phospholipid-translocating ATPase RSB1): involved in, IMP PMID:15342785
- DNF2 (aminophospholipid-translocating P4-type ATPase DNF2): involved in, IGI with DNF1 PMID:12631737; IMP PMID:12631737; NAS PMID:16452632; IGI with DNF1 PMID:17015438; 3 more
- DRS2 (aminophospholipid-translocating P4-type ATPase DRS2): involved in, IMP PMID:15249668; IMP PMID:16452632; NAS PMID:16452632; IDA PMID:24045945; 2 more
- ANY1 (Any1p): involved in, IGI with LEM3 PMID:28057802; IMP PMID:28057802; IDA (part of multivesicular body assembly) PMID:40047640; IBA
- FPK1 (serine/threonine protein kinase FPK1): involved in, IBA
- ATG9 (autophagy protein ATG9): involved in, IDA (part of autophagosome assembly) PMID:33106658
- KIN82 (putative serine/threonine protein kinase KIN82): involved in, IGI with DNF1 PMID:18199685; IGI with LEM3 PMID:18199685; IGI with FPK1 PMID:18199685; IBA

Complexes and other annotated entities (4):
- DRS2-CDC50 P4-ATPase complex: involved in, NAS PMID:16452632
- DNF2-LEM3 P4-ATPase complex: involved in, NAS PMID:16452632
- DNF1-LEM3 P4-ATPase complex: involved in, NAS PMID:16600184
- DNF3-CRF1 P4-ATPase complex: involved in, NAS PMID:28057802

Further genes annotated to more specific terms (1):
AIM25
